Organism: Homo sapiens
Source: Harmonizome dataset GO Molecular Function Annotations 2015
Set type: molecular function

Genes (10):
ATG7, MOCS3, NAE1, SAE1, UBA1, UBA2, UBA3, UBA5, UBA6, UBA7

Gene list: small protein activating enzyme activity
Catalysis of the activation of small proteins, such as ubiquitin or ubiquitin-like proteins, through the formation of an ATP-dependent high-energy thiolester bond. (Gene Ontology, GO_0008641)
Link: http://amigo.geneontology.org/amigo/term/GO:0008641
